protein modification process
Bos taurus, Gene Ontology annotations

The covalent alteration of one or more amino acids occurring in proteins, peptides and nascent polypeptides (co-translational, post-translational modifications). Includes the modification of charged tRNAs that are destined to occur in a protein (pre-translation modification).

Identifier: GO:0036211
Synonyms: cellular protein modification process; process resulting in protein modification; protein modification
Parent terms: is a protein metabolic process; is a macromolecule modification
Child terms with annotated genes: protein phosphorylation (24); protein dephosphorylation (12); protein sulfation (1); protein lipidation (9); protein deglycosylation (3); protein alkylation (7); protein nitrosylation (3); protein histidyl modification to diphthamide (7); protein hydroxylation (3); peptide cross-linking (3); protein oxidation (4); protein nucleotidylation (1); peptidyl-arginine modification (1); peptidyl-glutamic acid modification (3); peptidyl-glycine modification (3); peptidyl-lysine modification (50); peptidyl-methionine modification (2); peptidyl-proline modification (6); protein carboxylation (1); protein-FAD linkage (1); protein prenylation (6); protein-pyridoxal-5-phosphate linkage (1); N-terminal protein amino acid modification (7); protein deacylation (6); protein acylation (13); post-translational protein modification (580); protein delipidation (1); protein de-ADP-ribosylation (6)
Aspect: biological process
Further genes annotated only to more specific terms: 687
Evidence codes: ISS sequence or structural similarity

Genes annotated directly: involved in, ISS (4):
- NTAQ1 (N-terminal glutamine amidase 1)
- UBE2M (ubiquitin conjugating enzyme E2 M)
- ADPRH (ADP-ribosylarginine hydrolase)
- LOXL2 (lysyl oxidase like 2)
